Gene list: Squamous cell carcinoma of esophagus
Species: Homo sapiens
Database: Enrichr library DisGeNET
Set type: genes associated with a disease
Resource: https://www.disgenet.org

Genes (1022):
TBC1D9, ADH4, UCHL5, XRCC5, GLO1, XPC, TNFAIP3, MIR143, COX5A, HULC, CXCL12, DRD2, PLG, MIR139, CPOX, MIR141, CTAG1A, JUN, MIR31, LGI1, H4C9, CCL21, MIR150, SRY, TNFRSF6B,
MIR200B, SMYD2, KDM4C, AKR1C2, RUNX1, BHLHE41, CDC25B, MBL2, MIR429, GDE1, ABO, G6PD, MIR126, TAS2R13, BIRC2, VEGFC, KRT14, PAX9, TKTL1, MIR655, GOLM1, MMP21, KRT13, POLD2, DCUN1D1,
NOTCH3, CBX8, ALOX12, PVT1, PDLIM7, E2F1, TNFAIP8, KHDRBS1, KMT2C, SOST, FN1, GRAP2, AVP, PDGFRB, ORAI1, EZH2, MIR1322, NKX2-8, NDUFAF2, MIR205, CASP3, EFNB2, MIR17HG, CHRNA6, DSC2,
SOX4, PTPRO, YAP1, RELA, RAC1, TAGLN2, CASP8, CCNE1, MIR498, AURKA, RARB, TPM2, NOTCH1, LATS2, CAPN10, ATM, LMLN, CYP26B1, TNFAIP2, TFF1, FGF2, IFI27, EZR, MIR186, CLK2,
MIR145, FGFR2, CDK4, TYMP, MEIS1, SOX3, H4C6, MTRR, KLHL1, LRP6, NFKB1, CDKN3, TNFRSF1B, CCL5, ADAM9, TLR4, MIR21, PARP1, MACC1, ANXA2, SORBS2, IL18, MCL1, MIR146A, SPOCK1,
CSRP1, ADAMTS9, CXCR2, MIR31HG, MIR208A, VGLL4, HMGCS2, PTGES, THSD1, MIR214, NQO1, NMU, GAPDH, H19-ICR, SMAD7, MKI67, CCN2, DNMT3A, SLC52A3, MMP9, MIR218-2, MIR451A, ERBB3, CREBBP, PTK2,
PROX1, CUX1, ZEB2, PTOV1, GNL3, RASSF1, DUSP6, MALAT1, FBXW7, TCF4, CDK7, APRT, CKAP4, SLCO6A1, DEFB104B, BUB1B, BIN1, BDNF, HCLS1, SHMT1, MMP11, CDKN2A, CDK14, GDI2, IFN1@,
H4C13, GSTK1, ZNF695, TMED7, CDC42, CXCL8, EMP3, CDCA7, PTP4A3, BIRC5, KMT2B, PSMB8, ETS2, RPS6, IFNA17, HSPA5, PLAT, NAA35, TNFSF10, COL11A2, ESR1, AIMP2, SFRP2, MIR302B, MIR382,
MIR638, SLC22A3, RNF6, SMR3B, MIR370, IQGAP1, FOXC2, AKAP12, CCN1, FHIT, CALR, DRD1, MIR191, MIR499A, HOXA13, LRATD2, NDRG2, TAS2R50, STC1, PSMB9, TNFRSF11A, CCAT2, RPTOR, TLR7, AKT1,
TAS2R42, AGK, ATF3, APC, BAP1, FSCN1, POU3F3, FSD1, MASP2, SLC4A1, S100A2, SPRR2A, POLM, MIR183, MAPK8, GPC1, RNF19A, IFNB1, CRABP1, RNASE1, BMI1, MUC1, L1CAM, ABCB1, KRT16,
PAG1, MIR106B, S100A1, MSMB, CTNNB1, MMP1, NAA25, AKR1A1, EPC2, LDHB, EGF, FGF3, AFAP1L2, PRB2, MIR18A, BNIP3, KRAS, FAT3, HPSE, CTSB, TP53BP1, MYL9, PLAU, NDRG1, CSTA,
SEMA3B, SIGLEC7, SATB1, GHR, GRB7, MIR192, PRSS2, ARL6IP5, SLC9A9, CYP2C19, GALNT7, PTPRT, TRIM44, USP14, CDO1, HAX1, H4C12, ERCC2, SGSM3, TMPRSS13, ZNRD2, HPGDS, BRAP, RACK1, PCDH17,
MAPK1, ERBB2, MMP2, CDH1, MIR27A, SPHK1, PEX6, HAS3, CD82, CFAP251, PHB1, TNXB, EGR1, LONP1, LOC653513, RASSF2, VCP, MIR518B, ADH5, MTA1, MLH1, S100A11, CCR7, ST13, HLA-DQB1,
MIR210, NSG1, PFN1, MUC20, RSRC2, CCN4, SYT1, PAK5, NABP1, ZNF750, BRAF, MMP7, AKR1C1, SERPINB3, NEFH, FGF4, PSIP1, PTTG1, SSBP2, HGF, OPN1LW, ADH7, CRP, BRCA1, DMRT2,
ADAM29, PLRG1, SIRT1, IDO1, ITGB1, CCL26, GBP1, HMOX1, CTCFL, AGER, PSME1, MST1, WRAP53, MIR889, DSP, PINX1, FZD7, MIR25, IGF1R, MIR98, INTS2, CYP2B6, VEGFA, KEAP1, F2RL2,
MIR4293, HSPB3, CADM1, AMDHD1, PAQR3, MIB1, MIR19A, MIR185, BMS1, MIR1261, MAGED1, CEACAM5, MIR124-1, SYTL2, CREM, PIM1, CADM2, LTBP3, CBR3-AS1, SAI1, MIR20A, SERPINB2, MAPK3, SEL1L, PLK1,
LILRB1, RAN, IL2RA, CDCP1, CTTN, MTHFR, H4C2, KAT2B, PSAT1, IL23R, NRDC, ARHGAP24, TYMS, FASLG, GPX3, PRM3, CRABP2, HNF1A-AS1, NR1I2, MAML1, TNRC6C, AZIN1, SLC12A9, ADGRG1, FGFR1,
GAEC1, HSPB1, H4C4, RAB25, IL10, NR1H2, MIR196A2, SMUG1, KCNH4, GOLPH3, DNMT3B, PTEN, OGG1, NFYC, MIR942, WNT5A, MTR, FKBP1A, BCL2, HOOK2, LAMB3, CAPZA1, GSTO1, SPP1, MIR142,
FLNB, SLC22A17, TIPARP, PPL, HTATIP2, XPA, FUBP1, PTRH2, CXCR1, RBMS3, MME, DVL2, ITCH, PPP1R1B, LINC01194, HOXB13, FAT1, MDK, MIR1294, KLF9, SPRR1A, MIR1290, TERT, KDM1A, MUCL1,
MIR125A, STC2, SETD1B, AHSA1, FERMT2, POLR2E, ADAMTS16, PDPN, LASP1, H4C8, SCAI, TIMM8A, RAB3D, CHEK2, MIR1246, DIABLO, FGFRL1, NUMB, CRIPTO, CAV1, HLA-DQA1, KMT2D, MET, ZEB1, TDRG1,
EDNRB, CSTB, ESR2, PSME2, RECK, RARRES1, RAD9A, TMED7-TICAM2, PTP4A1, DEFB4A, HLA-C, CCL1, HIF1A, OSMR, MBD4, GALNT14, TCN2, PRMT1, FAS, FBXO31, ZC3H12A, CYP11A1, LOXL2, MMP23A, ELK1,
TXNDC17, TUG1, ATG7, IGF2, TGFB1, COL7A1, LTBP2, CRNN, PHLPP1, MIR613, CXCR4, THBS1, PPP1R2C, AKT2, SGTA, EYA4, TAC1, LOX, VAV1, HNF4A, HLA-DRB1, SCLC1, PIK3CG, STAT3, EGFL7,
MIR218-1, CHRNA5, SPINT2, DFFA, TRAF6, NXT1, PIK3CD, GCA, PIN1, TP73, PRPF31, PRDX1, PSMD9, CDK6, UPK1A, MSH2, ENG, MRC1, CYP3A5, YY1AP1, TAS2R46, IL5, NFE2L2, MMP14, VIM,
CXCL10, MIRLET7I, POU5F1, MMP26, RB1, CYP1B1, ULK1, B2M, VTA1, RAP1B, IFNG, SPA17, CHRNB3, ABCC2, CCDC54, MIR646, CLU, KDM4A, BCL10, DIRAS1, SMG1, IL2RB, GPRC5C, LETM2, CLIC1,
ING5, SEMA6A, MIR130B, UBE2N, CDK2, GRP, MDM4, DCC, EPHX1, PRDM2, SACK1F, CA9, MIR375, PRRT2, PECAM1, IST1, MIR508, HOPX, DHDH, SFRP1, SRGN, IFNA1, CYP2C9, MIR107, DEFB4B,
H4C11, ANXA1, MTSS1, LOC107984148, EHF, H3P16, MMRN1, LGR5, HMGN5, PIK3R1, SYCE1L, HIC1, TGFA, GSTM1, SDR9C7, AHR, ERCC4, ATP1B2, SLC30A7, MSI1, HMGB1, SLC39A6, XBP1, KLF4, PCLO,
ETV5, CTAG2, MSH3, HMGA2, CCHCR1, ZMYND10, SPINK7, PKM, TET2, CHPT1, TUSC7, DKK3, COMMD3-BMI1, FSTL1, VTRNA2-1, CEBPB, EVPL, TNF, DELEC1, PIK3CA, TWIST1, TGM3, MIR133B, INTS6, TCEAL1,
HOTAIR, H4C15, RAP1A, EPHB4, CASC9, BLVRB, IL6, MIR612, CDH13, IFNA13, AURKB, PHF8, LOC101060399, PHB1P1, OPRPN, LAMP3, UVRAG, SMAD2, STIP1, ALDH7A1, PSCA, MIR340, TGFBR2, FASN, ESCO1,
FAM135B, ZMAT3, PTK7, ERCC5, ADCYAP1, H4C5, SMAD3, MTAP, PLCE1, SLC12A2, CDKN2B, AR, MLST8, PTX3, LDHA, TGFBI, CYP2E1, TPI1, SPRY4-IT1, CDKN1A, COX8A, SMAD4, HSPB2, H4C3, EPCAM,
GADD45G, ADH1B, S100A10, SLC67A1, ETS1, SHANK2, NOTCH2, PLCD1, FUT4, DDH2, PTPN1, KRT4, H4C16, MED15, POLI, IDH2, TWSG1, PCBP4, TPM1, EIF5A2, ALOX15, DLEC1, ADAR, BRCA2, SOX2,
WNK1, ABCG2, SET, SHBG, MIR195, MGMT, RRM2B, GPRC5A, XRCC3, STOML2, FGF19, RHOC, NEO1, IL1RN, CD44, ECRG4, SUB1, MBD2, GEMIN4, PHLPP2, RASSF8, MUC4, HELQ, MCM7, MMP3,
RIMS2, PHLDB2, EGFR, ALDH2, PDCD4, SERTAD1, POLDIP2, MIR30D, EPHA2, DRG1, PCNA, NR2C2, HLA-F, GRB2, MIR34A, GSTT1, TRAP1, MMP23B, ITGAM, GLI1, GSTP1, MECOM, MAPK14, SERPINH1, TRIM27,
CA2, MRPL28, MED23, MIR449B, FLACC1, CYP1A1, GORASP1, ADH1C, IL1B, BAG3, MSI2, RPE65, DCTN6, PRSS3, EPHA3, KCNH8, CTHRC1, SOCS1, DVL3, LEF1, FADD, PCAT1, MIR96, PAX2, MIR634,
HACD4, ASH1L, LCN2, AKIP1, NEIL1, PTGS2, TNFRSF14, BMP6, WNT10A, MIR423, IGFBP3, TP53, SOX6, RPN2, ABCC4, AIFM1, CCND1, ITGA6, GJB2, MIR10B, NME1, FAT4, SOD2, MIR155HG, CTBP2,
POLB, S100A4, HOXB7, RASSF10, ERCC1, CFL1, SLC6A8, CA1, FSD1L, CEBPA, MTDH, MT-CO2, VDR, TAS2R14, BCL2L1, STMN1, WIF1, APP, DAP, MYC, EIF4EBP1, H2BC14, SERPINB5, GHET1, TIAM1,
EPHB2, MIR373, TENM1, AJAP1, AJUBA, ANXA5, LAMC2, BSG, MIR129-2, STING1, CPT1A, BAGE, SPRY4, S100A8, TLR9, RASSF5, MLRL, CHAF1A, RUNX3, KRT17, DPEP1, SOX2-OT, NFKBIA, ILF2, S100B,
GSTM2, LTA, MIR34B, THY1, DEFB104A, CRISPLD2, TBX21, MAP2K7, MSR1, WWOX, TNC, CALCR, MIRLET7G, DHDDS, PTENP1, LIFR, TFRC, MAD2L1, TLR1, MCM10, PDLIM4, PTPN12, PIK3CB, LIG3, DNMT1,
TMPRSS11A, IGF1, CYP2D6, TICAM2, SLC12A1, SMYD3, MIR203A, HTRA1, CD14, CEACAM7, CYP3A4, TIMP3, MIR217, NAT2, FAT2, ABCC1, MIR93, PRIMA1, LLGL1, COL18A1, HOXC13, PSG2, CHI3L1, KHSRP, BAX,
RRAS2, XRCC1, BIRC6, TET3, S100A14, CLDN4, MIR548K, LAPTM4B, MIR494, CCNB1, PARD3, EIF4E, PTK6, SPARC, GADD45A, SPRR3, CRYZ, MIR224, SP1, CAPN3, CDR2, SOX9, ACACA, EP300, CYP2A6,
TP63, CDKN2B-AS1, SFN, GRIN2B, KRT19, ERBB4, CRIP2, STAT1, IFNA2, DNAJB6, TAGLN, NELL1, SOX17, FOSL1, CRK, CASP9, FBXO32, CEACAM3, CACNA2D3, MAP3K7, CTAG1B, LRP1B, GPRC5D, PITX2, SBSN,
RASGRP3, H4C14, COXFA4L3, MIR99B, SAFB, MMP13, MIR100, CLPTM1L, DCTD, GPR39, CD274, PRKCI, NGFR, HTC2, GRN, KDM6A, NANOG, H4C1, JAKMIP2, CDH17, SKP2, MDM2
